Gene set: Well Differentiated Hepatocellular Carcinoma
Species: Homo sapiens
Database: Harmonizome dataset DisGeNET Gene-Disease Associations
Link: https://www.disgenet.org/browser/0/1/0/C3273033
Set type: disease
Association: gene-disease associations curated from genetic association studies
Measurement: genetic association by data aggregation from genome-wide association and other genetic association studies

Genes (7):
ACKR3 SPP1 SERPINA1 CTNNB1 FOLH1 RTN4R ALPK2
